Relations of Homo sapiens MOG in curated interaction databases, through Pathway Commons

MOG interacts with ADRB2 (IntAct/BioGRID) [PMID 28298427]; ARL6IP5 (BioGRID) [PMID 33961781]; ATP5F1B (BioGRID) [PMID 33961781]; ATP5ME (BioGRID) [PMID 33961781]; FAM241A (BioGRID) [PMID 33961781]; GOPC (BioGRID) [PMID 33961781]; HTT (IntAct) [PMID 32814053]; KBTBD8 (BioGRID) [PMID 33961781]; MMP15 (BioGRID) [PMID 33961781]; OTUD4 (IntAct/BioGRID) [PMID 19615732]; PRNP (HPRD) [PMID 15146195]; REEP5 (BioGRID) [PMID 33961781]; REEP6 (BioGRID) [PMID 33961781]; RTN4 (BioGRID) [PMID 33961781]; SAAL1 (BioGRID) [PMID 33961781]; SCAMP2 (BioGRID) [PMID 33961781]; STRIT1 (IntAct) [PMID 32296183]; TRIM37 (BioGRID) [PMID 33194618]; TSHR (IntAct/BioGRID) [PMID 28298427]; TSPAN15 (BioGRID) [PMID 33961781]; VPS26A (BioGRID) [PMID 33961781].